# Kupffer Cells & Spleen MΦ 2 Lavin Et Al. 2014

Organism: Homo sapiens
Source: Enrichr library MAGNET 2023
Set type: genes differentially expressed in disease samples or models against controls
Resource: https://magnet-winterlab.herokuapp.com/

Genes (262):
DCXR, MARCKS, C1QA, FEZ2, SLC15A3, RASA4, GANC, PPP1R15A, PPP1R13B, CALHM2, RSAD2, TTC28, ERI3, NRP1, C6, MAFB, SNTA1, SEMA4C, C1QC, ARF4, EFNB1, SLC7A7, MAP3K8, APOBEC1, ITGA9,
BCL9L, UBTD1, IFIH1, APOC1, STAT2, AMBP, CLEC1B, CASP4, CD79B, ZSWIM6, VSIG4, BASP1, ADAP2, NR4A1, HFE, TOR3A, ZDHHC18, SLC39A13, IFIT3, PARP9, TMEM140, SON, APOH, DBP, BATF2,
ID3, ATXN2, AGPAT3, TRIB1, IFNAR2, MXD4, NDRG2, SMYD5, HS6ST1, ADA, ASB2, ALDH1L1, ICAM1, HPGD, LRRC25, MARCKSL1, SASH1, IFIT2, NDST1, CLEC4G, CD300LD, PURA, SMAD6, CD163, AFMID,
GSTA3, KDR, ZFP90, HBEGF, AHSG, LIMD2, GPIHBP1, KLF6, ITGB5, CLEC4F, TTR, ENG, APOA2, NACC2, CDO1, MDP1, LGALS3BP, TSPAN15, TSPAN4, HES1, DHRS1, KLRK1, EXOC6, EIF2AK2, CD86,
EPHX1, WDFY3, ADIPOR1, ABL1, PSMB9, DLC1, GRN, ARRB2, HPD, FABP7, GNMT, BLVRB, SNX8, HK3, UNC93B1, INPPL1, TBXAS1, DGKZ, TTC36, IL18BP, NFKBIZ, RETSAT, LCP2, USP12, ALB,
ERG, CD207, RTP4, FGB, TRPM2, LRRK1, DDX60, CTSB, ZBTB20, RBFOX3, TAB2, CTNND1, ABCC3, LFNG, OGFRL1, HPX, IFIT1, SLC11A1, GNG11, ACP2, TPRA1, LMBRD1, ARMC7, HYAL2, TMEM37,
RAB43, PDLIM4, CSF1R, GC, FYB1, TMCC3, BTAF1, ZDHHC14, TGIF2, SLC39A1, ISG15, RGL1, PYGB, CADM1, CBR1, EHD3, ZNFX1, RRBP1, DRAM2, UBA7, SAT1, APOC3, ARAP1, TAP1, RNF31,
MAF, DMPK, ACKR5, VTN, TCF7L1, SLC40A1, C1QB, PARP10, CXCL10, TRAFD1, ADCY4, USP21, PSMA6, RBP4, PRKAR1B, FGD2, PLXNB2, SERPINC1, LST1, POU2F2, BGN, SNAP47, ZFR, P2RX4, NUDT16,
LY9, ITM2C, ICOS, OASL, PLOD1, TBC1D1, NFKBID, CCND1, IRF1, CCL24, RAB20, VPS37B, APOC4, PDCD11, AAGAB, WWC2, CD5L, GRAP, PLEKHO1, CKB, UBXN6, P4HA1, SGSH, PLEKHA2, CBX6,
TPP1, TMEM86A, PIGZ, CD300A, BST2, FGG, SREK1IP1, AIF1, GDPD5, SLC25A33, SMAGP, ABTB3, PLBD2, GNGT2, PTGS1, FOLR2, ARHGAP17, APOA1, PDGFA, USP42, MLLT6, OPLAH, RCAN1, RGS1, CDH5,
LGALS9, DMWD, TBC1D2B, NPR1, FLT4, UMPS, BANK1, HMOX2, CLIP1, SLC37A2, TNS3, FRMD4B
